microRNA set: Catarrhini
Species: Homo sapiens
Database: miEAA, MirGeneDB node locus precursor

microRNAs (59):
hsa-mir-1180, hsa-mir-1185-1, hsa-mir-1185-2, hsa-mir-1283-1, hsa-mir-1323, hsa-mir-3140, hsa-mir-3145, hsa-mir-3146, hsa-mir-3173, hsa-mir-3200, hsa-mir-320a, hsa-mir-320b-1, hsa-mir-320b-2, hsa-mir-320c-1, hsa-mir-320c-2, hsa-mir-3617, hsa-mir-3934, hsa-mir-4524a, hsa-mir-4677, hsa-mir-4766, hsa-mir-498, hsa-mir-513b, hsa-mir-513c, hsa-mir-514a-1, hsa-mir-514b,
hsa-mir-516b-1, hsa-mir-518b, hsa-mir-518c, hsa-mir-518d, hsa-mir-518e, hsa-mir-518f, hsa-mir-519c, hsa-mir-520a, hsa-mir-520d, hsa-mir-520f, hsa-mir-522, hsa-mir-523, hsa-mir-524, hsa-mir-525, hsa-mir-526a-1, hsa-mir-526b, hsa-mir-550a-1, hsa-mir-576, hsa-mir-577, hsa-mir-579, hsa-mir-584, hsa-mir-589, hsa-mir-605, hsa-mir-624, hsa-mir-642a,
hsa-mir-651, hsa-mir-887, hsa-mir-888, hsa-mir-890, hsa-mir-892a, hsa-mir-892b, hsa-mir-892c, hsa-mir-934, hsa-mir-944
